Organism: Homo sapiens
Source: Enrichr library HuBMAP ASCT plus B augmented w RNAseq Coexpression
Set type: marker genes of a cell type
Resource: https://hubmapconsortium.github.io/ccf-asct-reporter/

Genes (102):
C3AR1, IGHG2, IGHV3-30, CSF1R, IGHV4-59, TPSAB1, SELE, IGHG4, ABI3, JCHAIN, IGLV3-19, BCL6B, IGLL5, CETP, TDRD10, IGKV3-15, GIMAP5, GIMAP6, IGHA1, IGKC, SHE, GPIHBP1, PLVAP, VSIG4, LILRB5,
SRGN, CSF2RB, CXCL9, MS4A6A, CLDN5, CLEC10A, ESAM, CD93, MYCT1, ECSCR, C1QA, IGLV2-8, IGLV3-1, CD34, IGLC1, GIMAP7, GIMAP8, IGLC2, IGHG1, SELP, GJA4, CCL21, ERG, C1QC, STAB1,
SIGLEC1, ROBO4, ADCY4, COX4I2, IGHV1-18, IGHA2, IGHV3-33, APOL3, MRC1, MS4A4A, NOTCH4, IGHG3, FLI1, IGHV3-7, IGKV3-11, CCL14, EMCN, ENG, MMRN1, VWF, SCARF1, IGHV5-51, ACVRL1, CDH5, IGLV1-44,
ARHGEF15, LYVE1, IL7R, RAMP3, LAPTM5, IGHV3-15, CMKLR1, GIMAP4, IGKV3-20, CPA3, IGKV1-5, GIMAP1, PECAM1, PCDH12, MYH11, CCL19, FOLR2, IGKV4-1, C1QB, IGHM, CLEC14A, IGHV3-23, IGKV1D-39, IGHV3-21, TIE1,
DTL, IGLC3

Set: Cap1 (id:79)
